# tubulin-tyrosine ligase activity (GO:0004835)

Organism: Homo sapiens
Source: miEAA, GO Annotations indirect mature

microRNAs (159):
hsa-miR-1914-3p hsa-miR-26b-5p hsa-miR-149-3p hsa-miR-500a-5p hsa-miR-4649-3p hsa-miR-6738-5p hsa-miR-3689a-3p hsa-miR-1253 hsa-miR-6760-3p hsa-miR-3149 hsa-miR-7158-5p hsa-miR-6872-5p hsa-miR-627-3p hsa-miR-6884-5p hsa-miR-5683 hsa-miR-6771-3p hsa-miR-3167 hsa-miR-3155b hsa-miR-10a-3p hsa-miR-30c-1-3p hsa-miR-26a-5p hsa-miR-5089-5p hsa-miR-1265 hsa-miR-6787-3p hsa-miR-140-3p
hsa-miR-1273h-5p hsa-miR-6864-3p hsa-miR-887-5p hsa-miR-642b-5p hsa-miR-296-3p hsa-miR-520a-5p hsa-miR-6780a-5p hsa-miR-4524a-3p hsa-miR-6126 hsa-miR-4698 hsa-miR-4768-3p hsa-miR-4430 hsa-let-7b-5p hsa-miR-504-3p hsa-miR-6770-5p hsa-miR-6779-5p hsa-miR-6807-5p hsa-miR-3186-5p hsa-miR-6836-3p hsa-miR-876-5p hsa-miR-6808-5p hsa-miR-4251 hsa-miR-4279 hsa-miR-1297 hsa-miR-3605-5p
hsa-miR-6791-3p hsa-miR-1288-3p hsa-miR-4797-5p hsa-miR-8080 hsa-miR-5194 hsa-miR-6506-5p hsa-miR-940 hsa-miR-4726-3p hsa-miR-6758-3p hsa-miR-6864-5p hsa-miR-6894-5p hsa-miR-106b-3p hsa-miR-5007-5p hsa-miR-8055 hsa-miR-92a-3p hsa-miR-125a-3p hsa-miR-1976 hsa-miR-323a-5p hsa-miR-148a-5p hsa-miR-320c hsa-miR-34a-5p hsa-miR-30c-2-3p hsa-miR-665 hsa-miR-6799-5p hsa-miR-423-5p
hsa-miR-30b-3p hsa-miR-1180-5p hsa-miR-525-5p hsa-miR-4722-3p hsa-miR-4731-5p hsa-miR-6505-5p hsa-miR-6778-3p hsa-miR-16-5p hsa-miR-193b-3p hsa-miR-3652 hsa-miR-619-5p hsa-miR-4639-3p hsa-miR-6829-3p hsa-miR-6888-3p hsa-miR-4294 hsa-miR-5001-3p hsa-miR-3169 hsa-miR-3929 hsa-miR-3664-5p hsa-miR-4652-3p hsa-miR-552-3p hsa-miR-6814-3p hsa-miR-767-3p hsa-miR-3928-5p hsa-miR-3689b-3p
hsa-miR-106a-5p hsa-miR-6840-3p hsa-miR-2392 hsa-miR-4743-3p hsa-let-7e-5p hsa-miR-4710 hsa-miR-4465 hsa-miR-6893-5p hsa-miR-1295b-3p hsa-miR-6785-5p hsa-miR-18a-3p hsa-miR-7114-3p hsa-miR-122-5p hsa-miR-1827 hsa-miR-6747-3p hsa-miR-30b-5p hsa-miR-501-5p hsa-miR-485-5p hsa-miR-3689c hsa-miR-4722-5p hsa-miR-150-5p hsa-miR-7855-5p hsa-miR-186-3p hsa-miR-6788-5p hsa-miR-149-5p
hsa-miR-324-3p hsa-miR-3184-5p hsa-miR-7-5p hsa-miR-6883-5p hsa-miR-1252-5p hsa-miR-4328 hsa-miR-129-5p hsa-miR-2052 hsa-miR-3155a hsa-miR-1304-3p hsa-miR-5698 hsa-miR-4478 hsa-miR-7106-5p hsa-miR-3135b hsa-miR-877-3p hsa-miR-7160-5p hsa-miR-6513-3p hsa-miR-2115-5p hsa-miR-302a-5p hsa-miR-3180-5p hsa-miR-3672 hsa-miR-8062 hsa-miR-6782-5p hsa-miR-484 hsa-miR-411-5p
hsa-miR-6727-3p hsa-miR-5589-5p hsa-miR-4728-5p hsa-miR-876-3p hsa-miR-6764-5p hsa-miR-1915-3p hsa-miR-6734-5p hsa-miR-6794-3p hsa-miR-6806-3p
